Organism: Homo sapiens
Source: KEA3, PhosphoNetworks.rawKSI library
Content: substrates found on protein microarrays (PhosphoNetworks)

Substrates (146):
- WWP1 (WW domain containing E3 ubiquitin protein ligase 1)
- TRIM26 (tripartite motif containing 26)
- METTL3 (methyltransferase 3, N6-adenosine-methyltransferase complex catalytic subunit)
- CBL (Cbl proto-oncogene)
- KHDRBS3 (KH RNA binding domain containing, signal transduction associated 3)
- PIK3C3 (phosphatidylinositol 3-kinase catalytic subunit type 3)
- ZNF428 (zinc finger protein 428)
- DDX56 (DEAD-box helicase 56)
- BAZ2B (bromodomain adjacent to zinc finger domain 2B)
- DAZAP1 (DAZ associated protein 1)
- C22orf31 (chromosome 22 open reading frame 31)
- RNF114 (ring finger protein 114)
- PHB2 (prohibitin 2)
- TPI1 (triosephosphate isomerase 1)
- ASAP2 (ArfGAP with SH3 domain, ankyrin repeat and PH domain 2)
- SSX2 (SSX family member 2)
- LIG1 (DNA ligase 1)
- TSC22D4 (TSC22 domain family member 4)
- HNRNPA0 (heterogeneous nuclear ribonucleoprotein A0)
- MRPL10 (mitochondrial ribosomal protein L10)
- SOX30 (SRY-box transcription factor 30)
- XPA (XPA, DNA damage recognition and repair factor)
- EXOSC3 (exosome component 3)
- HLCS (holocarboxylase synthetase)
- BCL3 (BCL3 transcription coactivator)
- SUMO4 (small ubiquitin like modifier 4)
- NFATC4 (nuclear factor of activated T cells 4)
- CSRP3 (cysteine and glycine rich protein 3)
- R3HDM2 (R3H domain containing 2)
- RCHY1 (ring finger and CHY zinc finger domain containing 1)
- ACAP2 (ArfGAP with coiled-coil, ankyrin repeat and PH domains 2)
- PRDM1 (PR/SET domain 1)
- ZHX1 (zinc fingers and homeoboxes 1)
- ZKSCAN3 (zinc finger with KRAB and SCAN domains 3)
- NEUROD1 (neuronal differentiation 1)
- EIF4B (eukaryotic translation initiation factor 4B)
- ZKSCAN5 (zinc finger with KRAB and SCAN domains 5)
- RNASEH2C (ribonuclease H2 subunit C)
- TRIR (telomerase RNA component interacting RNase)
- ZSCAN20 (zinc finger and SCAN domain containing 20)
- SOX10 (SRY-box transcription factor 10)
- TEAD3 (TEA domain transcription factor 3)
- SSBP3 (single stranded DNA binding protein 3)
- RABL3 (RAB, member of RAS oncogene family like 3)
- EXOSC7 (exosome component 7)
- ASCC1 (activating signal cointegrator 1 complex subunit 1)
- PSMA6 (proteasome 20S subunit alpha 6)
- RAB18 (RAB18, member RAS oncogene family)
- TRAT1 (T cell receptor associated transmembrane adaptor 1)
- MBNL3 (muscleblind like splicing regulator 3)
- CIAO1 (cytosolic iron-sulfur assembly component 1)
- ERCC6L (ERCC excision repair 6 like DNA helicase)
- UBXN1 (UBX domain protein 1)
- NOL7 (nucleolar protein 7)
- MLX (MAX dimerization protein MLX)
- PAGE4 (PAGE family member 4)
- RPA1 (replication protein A1)
- MAGEB6 (MAGE family member B6)
- TRIP10 (thyroid hormone receptor interactor 10)
- SLC4A1AP (solute carrier family 4 member 1 adaptor protein)
- ZIC4 (Zic family zinc finger 4)
- ZNF280D (zinc finger protein 280D)
- BFAR (bifunctional apoptosis regulator)
- PPIE (peptidylprolyl isomerase E)
- XRCC4 (X-ray repair cross complementing 4)
- CRIP2 (cysteine rich protein 2)
- KCNIP1 (potassium voltage-gated channel interacting protein 1)
- CCM2 (CCM2 scaffold protein)
- RPA2 (replication protein A2)
- NUP35 (nucleoporin 35)
- PPP1R8 (protein phosphatase 1 regulatory subunit 8)
- EIF4A3 (eukaryotic translation initiation factor 4A3)
- SPAG7 (sperm associated antigen 7)
- HOXC6 (homeobox C6)
- TOX (thymocyte selection associated high mobility group box)
- CRY1 (cryptochrome circadian regulator 1)
- PRKAR1A (protein kinase cAMP-dependent type I regulatory subunit alpha)
- CENPS (centromere protein S)
- PQBP1 (polyglutamine binding protein 1)
- MTA1 (metastasis associated 1)
- KHDRBS2 (KH RNA binding domain containing, signal transduction associated 2)
- PITX1 (paired like homeodomain 1)
- RBM17 (RNA binding motif protein 17)
- VHL (von Hippel-Lindau tumor suppressor)
- EXOSC1 (exosome component 1)
- CSRP2 (cysteine and glycine rich protein 2)
- MDM4 (MDM4 regulator of p53)
- TFPT (TCF3 fusion partner)
- NSUN3 (NOP2/Sun RNA methyltransferase 3)
- CSAG2 (CSAG family member 2)
- POLR3F (RNA polymerase III subunit F)
- SNRNP200 (small nuclear ribonucleoprotein U5 subunit 200)
- NOC2L (NOC2 like nucleolar associated transcriptional repressor)
- ORC4 (origin recognition complex subunit 4)
- ZMYM3 (zinc finger MYM-type containing 3)
- DDX39A (DExD-box helicase 39A)
- SNUPN (snurportin 1)
- CSDE1 (cold shock domain containing E1)
- TIA1 (TIA1 cytotoxic granule associated RNA binding protein)
- TFDP1 (transcription factor Dp-1)
- SF1 (splicing factor 1)
- SUPT4H1 (SPT4 homolog, DSIF elongation factor subunit)
- KHDRBS1 (KH RNA binding domain containing, signal transduction associated 1)
- CXXC1 (CXXC finger protein 1)
- EIF4ENIF1 (eukaryotic translation initiation factor 4E nuclear import factor 1)
- CDK2AP1 (cyclin dependent kinase 2 associated protein 1)
- CTTN (cortactin)
- JADE2 (jade family PHD finger 2)
- DRAM1 (DNA damage regulated autophagy modulator 1)
- ARAP1 (ArfGAP with RhoGAP domain, ankyrin repeat and PH domain 1)
- ETF1 (eukaryotic translation termination factor 1)
- FAM110D (family with sequence similarity 110 member D)
- SNRNP70 (small nuclear ribonucleoprotein U1 subunit 70)
- HSFX1 (heat shock transcription factor family, X-linked 1)
- SNAI1 (snail family transcriptional repressor 1)
- SMAD7 (SMAD family member 7)
- SSX3 (SSX family member 3)
- ABI2 (abl interactor 2)
- SMAD4 (SMAD family member 4)
- BRSK2 (BR serine/threonine kinase 2)
- SNF8 (SNF8 subunit of ESCRT-II)
- ORC1 (origin recognition complex subunit 1)
- SF3B1 (splicing factor 3b subunit 1)
- WDR45B (WD repeat domain 45B)
- OTUD7B (OTU deubiquitinase 7B)
- LINC00471 (long independently transcribed non-coding RNA 471)
- DDX4 (DEAD-box helicase 4)
- SERBP1 (SERPINE1 mRNA binding protein 1)
- PKM (pyruvate kinase M1/2)
- PPP1R13L (protein phosphatase 1 regulatory subunit 13 like)
- KHNYN (KH and NYN domain containing)
- NIPBL (NIPBL cohesin loading factor)
- E2F7 (E2F transcription factor 7)
- FGR (FGR proto-oncogene, Src family tyrosine kinase)
- SARS1 (seryl-tRNA synthetase 1)
- PRIM2 (DNA primase subunit 2)
- CHRAC1 (chromatin accessibility complex subunit 1)
- CC2D1A (coiled-coil and C2 domain containing 1A)
- EZH1 (enhancer of zeste 1 polycomb repressive complex 2 subunit)
- NCBP2 (nuclear cap binding protein subunit 2)
- ASPSCR1 (ASPSCR1 tether for SLC2A4, UBX domain containing)
- XRCC1 (X-ray repair cross complementing 1)
- GPBP1L1 (GC-rich promoter binding protein 1 like 1)
- PDLIM5 (PDZ and LIM domain 5)
- EIF4H (eukaryotic translation initiation factor 4H)
- ZYX (zyxin)

Kinase: FASTK (Fas activated serine/threonine kinase)
